# ZBTB21 (zinc finger and BTB domain containing 21)

Organism: Homo sapiens
Source: ChEA3, GTEx co-expression library
Content: the 300 genes whose expression follows the factor's most closely across GTEx samples

Co-expressed genes (300):
ARL5B, MAFF, CHD1, FOSL2, CHSY1, ZNF460, MAPK1IP1L, ADNP2, NXT1, PPIL4, TIPARP, DCUN1D3, CCNT1, NFIL3, USP36, AFF4, SIAH1, SNORA27, CDKN1A, RLF, SNHG15, CSRNP1, AEBP2, PIGA, SNORA48,
EOLA2, CCNL1, RBM7, ZNF331, OTULIN, PPRC1, SNORD21, SDE2, SLC25A32, BTG3, NDEL1, SNORD10, PDK1, ZNF410, SRSF3, PRMT9, JUNB, SNORA41, CCNH, MYC, ATP1B3, PPP1R15B, SLC71A1, GADD45B, ATXN7,
TGIF1, ZNF800, KCTD20, ZNF141, TRA2B, SNORA4, UGCG, CFAP97, DDX21, ALMS1-IT1, PITRM1-AS1, AMMECR1L, DUSP16, SNORA1, RBKS, SIK1, EGR3, ECD, HIVEP1, MIDEAS, SCAF4, SS18, ARL13B, TNFAIP3, FAM91A1,
KLF11, ATF3, B4GALT1, C11orf96, ITPRIP, ELL2, LDLR, RAP1B, SNORA66, ETS2, SNORA81, TENT4A, REL, RLIM, PXDC1, COQ10B, SNORA21, SLC30A7, USP37, ERF, TNFRSF10B, EIF4A3, JUND, KLHL15, SNORA63B,
NR4A3, RABL6, PNRC1, LINC01265, TBC1D13, RNF122, ATP11C, JOSD1, TXLNG, ZFP3, RELA, DDX27, ZNF654, WHR1, RANBP2, CDK2, NOP58, SNORA70, NNMT, DDX47, C6orf136, SNORA63, SNORD83B, TTC39C, ZNF836,
ARID5A, SNORA75, MIER1, ZNF835, WEE1, LINC01473, KLF6, CTH, SEC24B, CDK12, SCML1, ZNF26, TDG, NUP153, ARRDC3, RIPK2, WRN, LIMS1-AS1, AVPI1, OCLM, COA5, VGLL4, BTG1, ZMYM5, UAP1,
MKKS, PER1, SNORA71C, PEX11B, RBM12, MAP3K8, BHLHE40, DUSP1, RNF19A, CTDSPL2, ATXN3, ZNF136, SNORA28, HNRNPA0, STK3, ROGDI, CYP20A1, ARIH1, RNF217, PUM3, ATAD2B, NFKBIZ, SNORD35A, ZFP36L1, TAF2,
SNORD46, INTS6, TVP23C, ZFP36, UBE2D3, SMURF1, LATS2, DNAJC25, PPP1R15A, HOXA5, CEBPD, MCRS1, SERTAD2, EIF4A1, PTP4A1, PLK3, EXT1, SNORA33, SKIL, SNORA64, POLR1E, TUSC2, GABPB1, RBM27, CCDC59,
ACBD3, SNORA52, KLHL22, FBXW4P1, SNORA71A, ATP13A3, WDFY1, RSRC2, KDM5A, NAP1L4, LMNA, DDX3X, RGPD8, FAM217B, SERTAD1, RNF220, RIOK1, TMEM161B-DT, TMEM129, LINC01679, SNORA29, ETF1, MRPL35, NOCT, SNORD33,
CCDC71L, SRSF10, MORC4, SIRT1, SMN1, GEM, MEDAG, CCDC9, SNX27, OSMR, ATP1A1-AS1, GDE1, NBEAL1, UCK1, SINHCAF, PHF10, ZC3H12A, CKS1B, ADAMTS1, ZNF548, CNOT9, ZNF407-AS1, UBL4A, FIZ1, ZNF571,
L3MBTL4, MASTL, TLE5, LINC00473, MED30, PPP4R3A, DHX15, PRRC2C, SNAPC1, EFNA1, NFKB1, KIAA0232, FST, NMD3, NPAT, SDC4, TOP1MT, TMA16, SYAP1, SMNDC1, PPP1R3F, TEX26-AS1, NDUFS3, SLC43A3, TRAF6,
ZER1, BABAM1, ADAMTS4, RND3, SPTY2D1, AFG2A, EBLN2, CTBP1, NUP35, ZNF670-ZNF695, ZCCHC2, PER2, TAB1, DDX18, MEGF8, AMIGO1, SNAI1, ATP10D, PIGL, YRDC, TTC3-AS1, CNOT2, ETV3, DIS3L, FAS
